Organism: Xenopus laevis
Source: Gene Ontology annotations
Aspect: biological process
Evidence codes: ISS sequence or structural similarity

Genes annotated directly (3):
- nudt21.L (nudix hydrolase 21 L homeolog): acts upstream of or within, ISS
- rbm24.L (RNA binding motif protein 24 L homeolog): acts upstream of or within, ISS
- rbm24.S (RNA binding motif protein 24 S homeolog): acts upstream of or within, ISS

GO term: positive regulation of stem cell differentiation
Any process that activates or increases the frequency, rate or extent of stem cell differentiation.
Identifier: GO:2000738
Parent terms: is a positive regulation of cell differentiation; is a regulation of stem cell differentiation
Regulates: positively regulates stem cell differentiation
